Organism: Mus musculus
Source: miEAA, NPInter mature

microRNAs (1):
- mmu-miR-218-5p

microRNA set: Gm5899
